# ZSCAN16 (zinc finger and SCAN domain containing 16)

Organism: Homo sapiens
Source: ChEA3 tissue library, lymphatic
Content: genes co-expressed with the factor in samples of this tissue

Co-expressed genes (300):
WDR53, C18ORF21, SPIN3, ZUP1, SH3BGRL3, C10orf88, PAK2, CCNDBP1, SLU7, TPM3, SPRTN, CENPL, TGDS, RP4-742C19.12, INSL3, EEF1E1, COPS5, ABITRAM, CA5BP1, IL23A, RP11-807C20.2, DNAAF2, MKRN2, DNAJC28, FYTTD1,
FAM50B, SPC25, BBS12, MRFAP1L1, NCR1, CNPY4, PINX1, IL2RG, RP11-449H3.3, BLOC1S5, CNOT8, PRPF38A, BRCC3, HNRNPMP1, YWHAZ, AF111168.1, RP11-333E13.2, TBK1, TOR1A, SELENOT, RAMACL, UEVLD, HARBI1, TMEM39A, TM2D3,
TMEM179B, UBE2D3, FASTKD5, GIN1, DYNLT3, AP2B1, TMPPE, CHRNB1, FAM169A, UBL7, STX8, TAF3, ZNF292, TSG101, CD40LG, RABIF, IL2RA, CRLF3, FICD, RPUSD3, C1GALT1, CENPS, ELAC1, CTD-2021K4.1, MSANTD4,
MED10, RPA2, ZNF92, CLDND1, CD58, ZNF85, OSTF1, KAT7, ZNF830, TMEM216, FCER1G, WRAP53, ZCCHC4, TMEM156, HEATR6, RP11-526D8.11, DAMA-236L13.20, RP11-254B13.4, SKAP1, ARL14EP, ZNF284, RNF4, KHDC1, UBXN4, TSTD1,
ALG6, AAGAB, ZSCAN9, TRAPPC11, ATAT1, IRAK2, SRFBP1, BCAS2P2, SHLD3, POLR1F, PDE6D, IST1, PRORP, RHNO1, RBPJ, MYL12A, ABI1, PPP1R11, ZNF416, WDR54, NAA16, PDSS2, DSTNP2, PLD6, HDAC8,
RAB39B, SNRNP27, ZSCAN25, ZKSCAN4, RMND1, LPXN, PLEKHA8P1, HPS3, ACTG1P11, ACTG1P2, MARS2, UQCC6, KLHL28, GPR68, APOBEC3C, TRMO, GLOD4, ZW10, UCP2, DUSP11, ZDHHC6, HCFC2, RP11-109L13.1, DERL2, SACM1L,
TXK, PIGU, FIBP, SRI, CMTM1, SAMTOR, ZSCAN21, CTC-454I21.3, PPCDC, PSMD10, TSEN15, CCDC28A, KANSL2, FAM120B, THAP2, VTA1, GOLGA8Q, INIP, UFD1, CENPK, FDXACB1, CEP135, PABPC1P3, HNRNPRP1, PTPN7,
EIF5A2, TBP, CRYBB2P1, TMEM60, AQR, ACP6, ARIH2OS, NBR2, VEZF1, TPMT, CNOT9, DAZAP2, LRRTM4, VCPKMT, TM4SF20, AL365181.1, ZNF691, LEO1, RP11-484D2.3, DPP8, CCDC59, PTPN4, TBC1D31, RCHY1, RHOG,
RNF121, ARL6IP5, POC1B, IRF2, MTBP, BIRC3, HSPBAP1, IFT88, CASP3, DNAH10OS, MTRNR2L7, KDM5B, FASLG, TRIM5, TTC31, POP4, PIGC, ACTBP14, METAP1, PRELID3B, NDUFAF7, COPS3, STAT4, ISY1, BMP8B,
GAB3, RAB2B, AC007325.1, PIM2, PDE6G, ZNF16, ID2, GLIPR2, SCYL3, CTC-359D24.3, CYTIP, ZCWPW2, XRCC1, ZNF33B, RFC4, GSPT2, ABHD13, CD96, DUSP12, SMIM12, NPAP1P2, CASP6, E2F3P1, COMMD7, DPP4,
MGAT4EP, QTGAL, CGRRF1, SPATA1, STK31, EAPP, STN1, ZNF669, HACL1, CD53, TEX30, RP11-616K22.1, GNPDA2, KATNA1, FXYD5, NPAT, SELPLG, VPS37A, ZNF114, COMMD2, TES, SIGLEC7, HELZ, NCR3, TMEM223,
RP11-402J7.2, RNF34, RP11-62J1.3, SEC22A, SH2D1B, CDC14A, RP5-867C24.1, NGDN, KBTBD3, RPAP3, CCT6B, MRPL48, CD52, CCT6A2P, SS18L2, FASTKD3, EFNA4, PPHLN1, ZNF184, PEX11B, RAC2, ACP7, SPTY2D1, INPP4A, SLA
